ATOH1 (atonal bHLH transcription factor 1)
Homo sapiens, ChEA3 tissue library, liver

Content: genes co-expressed with the factor in samples of this tissue

Co-expressed genes (300):
FABP6, CLCA1, CFC1, ACE2, LYPD8, MUC13, CEACAM7, FCGBP, RARRES1, CHGA, HEPACAM2, PDE9A, CFC1B, DUOX2, MUC2, CDH17, CA4, RP11-476I15.6, CKB, NXPE2, GRIN3B, RP11-118M12.2, CDX2, ATP1A1, SLC26A3,
GPA33, CDC42EP5, GCNT3, POU4F1, NPPB, NEURL1, HEPH, FEV, FAM27E4, ERP27, ITM2C, NDRG1, SLC37A1, GUCA2A, ANXA13, LRRC66, B3GNT6, RNF186, RP11-5P18.10, RASL11A, CEACAM18, TM4SF20, DIPK1C, UBE2V1P8, CLIC5,
PRR15L, SLC25A47P1, CRYBG2, TMPRSS2, DOK4, RHPN2, GDF15, PCDH8, PLPPR3, RP11-476J6.1, SACK1E, RP11-419M24.4, PPP1R11P1, PIGR, RP11-158N24.1, CEACAM1, RPS24P1, FXYD3, DNER, DNM1P50, TAAR4P, DNM2, ZG16, RP11-30M20.1, HOXB1,
CRB2, KLF5, ACTC1, EFNB1, FABP2, PAQR8, FER1L6, DUSP5, PLEKHG6, MYO7B, AQP12A, TFF3, SEMA4B, GSDME, REM2, HCN4, PPARG, MEP1A, SERINC2, AGR3, NBPF21P, TNFRSF11A, PRKG2, HK2, MGAM2,
CEACAM5, PPP1R14D, RPL12P48, IGF2, MAPK3, AOC1, TMEM88, NXPE4, TMBIM1, KCNN1, PTPRR, PRSS8, AQP12B, ISX, FAM131C, CLDN23, PTPN5, IGLON5, LYPD6, RP11-314A15.2, SLC6A14, MMP15, NXPE1, ZSCAN10, TJP3,
BEST2, NRG3, HAPLN1, SALL3, LEFTY1, S100G, BCRP7, DSG2, PPP2R1A, PIGS, CLDN7, PPP1R1B, HSD11B2, SYNGR3, SPINT2, PCDHA12, SULT2B1, ALDOAP1, PAK4, GDPD3, PABPC1P10, REN, CTD-2207O23.10, TMEM181, PUDP,
FFAR4, PLS1, ERO1A, TSEN34, UNC93B6, SLC44A3, GOLM1, GALNT12, TMC4, LIPH, GDF3, UNC93B2, RP11-379K17.2, FUT2, UNC93B5, PI3, BNIP5, CYP2S1, SEZ6L2, CT83, RAB6D, SPINT1, SERPINB5, RP11-274J2.1, SEMA3B,
EPCAM, VANGL2, OTOP2, BMP2, HAND1, USH1G, OR52K3P, B3GNT7, PTCH1, BBC3, PODXL, ID3, CD24P4, GPC4, EPS8L3, CLDN4, CCDC183, RP11-219I21.1, PCDHA6, SLC29A4P1, TMEM54, RP11-169K16.8, RPS27P22, EGLN3, HSPA8P8,
KRT19, ID1, XRCC6P5, MSGN1, CIB2, LGALS3BP, ZNF488, RHOF, SLC16A5, AC009299.5, MALL, NEFL, BEST4, GNAL, RP11-413E6.11, PSKH2, RP11-486E2.1, C17orf78, HOXC12, GRHL3, TNFRSF6B, HPCA, TRIM31, ASB12, LRP10,
RAB11FIP5, CKMT1A, ZNHIT1P1, RP11-655M14.4, GDE1, KIF5C, GPR157, AC104131.1, GPI, RP11-344E13.1, PRKCG, LEMD1, PCDHA10, SH3RF1, MARCKSL1, CLDN6, GAS2L3, GJB5, CDS1, RP11-583F24.7, POF1B, FABP3, RP11-678D18.1, CTD-2576F9.1, MELTF,
MBOAT7, RP11-215G15.4, EVX1, CORO2A, MSX2, NOX1, C1orf210, TM9SF4, BRSK1, CICP2, CALML4, CACNG7, RPL7P1, NICOL1, CKMT1B, PDX1, MMP28, GPR20, AREG, AP1M2, GSN, PKIB, VRTN, SH3YL1, SLC17A7,
CHMP4C, ABHD12, GOLGA2P6, FAM231B, PCDHAC1, ELF3, MSLN, LYPD6B, ZNF581, FAM171A2, CDC20P1, ANKRD22, AC064853.3, KDF1, GUCY2C, SELENOWP1, CBLC, UNC93B1, RP1-4G17.5, PKP3, INAVA, ZNF90, PHGR1, B3GNT8, MEX3D
